# positive regulation of acrosome reaction

Organism: Macaca mulatta
Source: Gene Ontology annotations
Aspect: biological process
Evidence codes: IBA biological aspect of ancestor; IEA electronic annotation

Any process that activates or increases the frequency, rate or extent of the acrosome reaction.

Genes annotated directly (3):
- IQCF1 (IQ motif containing F1): involved in, IBA; IEA
- PRSS37 (serine protease 37): involved in, IBA; IEA
- ZP3 (zona pellucida glycoprotein 3): involved in, IBA; IEA

Genes annotated directly: involved in, IEA (6):
- CCDC87 (coiled-coil domain containing 87)
- PLCB1 (phospholipase C beta 1)
- LOC717517 (group 10 secretory phospholipase A2)
- GLRA1 (glycine receptor alpha 1)
- CACNA1H (calcium voltage-gated channel subunit alpha1 H)
- ZP4 (zona pellucida glycoprotein 4)

Identifier: GO:2000344
Parent terms: is a regulation of acrosome reaction; is a positive regulation of reproductive process
Regulates: positively regulates acrosome reaction
